Transcription factor: CTCF (CCCTC-binding factor) (part 6 of 6)
Species: Homo sapiens
Database: TFLink, small- and large-scale evidence

Targets, continued:
ELL3, AMPD1, GLT8D1, PRR33, UFM1, HYAL1, SALL2, MYO1D, CLCA4, CCDC174, GJE1, SRSF4, CIP2A, DUSP10, RANGAP1, COLGALT2, PTPN7, PPL, ATP5MJ, TRPM6, TJP1, WDR74, SHARPIN, IGKV2-30, MTERF4,
RAB3D, CGGBP1, SNAP47, NOTCH4, ATRN, PAM16, RIMBP2, PHYHD1, ALG10, MMP17, KCNN2, SNAPC1, CACNB4, CTNNA1, RAB9A, GALNT18, NKTR, COLGALT1, BTBD6, ZNF211, RFT1, ZNF112, AKNAD1, AP3M1, COL13A1,
RNF32, TMEM179B, MTRES1, PDCL3, OGFOD1, AKAP1, ISCU, OR4C12, CFD, NANOG, CLK1, FAM107B, ZNRD2, HECTD2, CFAP70, RIN2, POLR3H, EIF2B3, MS4A14, TMEM43, EPC1, TKTL2, NDUFS7, PYY, ELOVL2,
HOXA4, P2RX3, GRIK4, MARVELD3, CCDC71, INCA1, PANK4, KCNE1, ITLN2, HSD17B12, SPAG16, PLEKHD1, LRPPRC, RIN1, RNASE4, C2orf15, TPT1, OR2A25, GP2, ZNF205, SPNS1, LSP1, TRBJ2-5, LINGO4, BORCS7,
TDRKH, ELAVL1, TYW5, LSM8, BCL3, KLHL14, SLC36A2, ARHGAP40, ETNK2, ZNF322, SUMO2, CCNA1, LITAF, PCDHA1, ZIC1, PLLP, VGLL4, KANSL3, MT-ND2, UIMC1, NUTM2B, TPTE2, ZGRF1, TAFA3, DPY30,
ERCC6L, MAPK1IP1L, NELFA, ZNF708, TADA3, TIAM1, JMJD6, ZRANB1, FMO4, CTXN3, VHL, TFG, CCDC30, TOP6BL, ZNF791, YME1L1, TOB2, RNF19A, IQUB, SHCBP1L, TRMT10C, GARIN6, MLF1, MFSD2A, ENTREP1,
NRP2, TRHDE, TNFAIP3, TNFSF14, NAB1, MTRNR2L1, TBC1D14, VPS29, PHYHIPL, NNT, BICRAL, PM20D1, DUSP1, TACC1, SCARB2, PROS1, SPECC1, INKA1, CD180, AFAP1, SLC16A3, SLC35G1, HIC1, OR8B3, USP25,
ZNF891, MAML1, RNF113B, PXYLP1, SVBP, ABHD17A, TRAJ46, CHLSN, FREM2, RLIM, TRAJ30, UGT2B4, CCNY, CKLF, BABAM1, FGFR3, CCNB1, TNFSF18, ACO2, VIPR2, BMX, NLRC3, TSPAN1, MCOLN2, ELAVL3,
TRIM21, TRMT1L, CYP8B1, ZNF7, NKAIN4, LNX1, MSH2, ZNF783, MRGPRX3, SLC16A13, HP1BP3, MYO18B, RANBP6, TMEM269, PPP4R3A, PCNT, EPHA8, FAM168B, CCN2, MYOM3, PRRT3, SCUBE1, GIMAP7, ENOX1, ADSS1,
GABPB1, SPRR1B, DAB2, PRKAA2, CLDN10, IGSF5, ZAN, UPK2, BCAT2, ALAS1, BPIFB1, CYP1A1, SH3BGR, SNX1, TTPAL, SLC25A21, ERP44, CENPM, GSTM1, GOLGA6B, SUPV3L1, STKLD1, TRAPPC2, COTL1, CAMKK1,
KIAA0408, REX1BD, ATP12A, ALKBH8, ZNF12, ENOPH1, C4orf33, ADO, BAAT, C11orf71, SLBP, MXD1, AKAP7, RGPD2, SLC25A45, PIGF, TAF4, PCYOX1, CATSPER1, HRK, PHF8, LIG3, BCAP31, NPHS1, LCE1C,
DEDD2, OPRD1, BPIFB6, SEMA4B, ASPG, ITPRIP, SULT1C3, ADORA2A, SELENON, BARHL2, THBD, THOC3, ALG11, TENT5B, TM9SF1, SH3RF3, TRBV19, FAP, ELP6, PRKCQ, CTRC, SPATA18, IP6K1, FBXO36, OSBPL6,
IGLV11-55, MAD2L2, GEM, F9, LAT2, H3C15, ZNF57, GIN1, TRIM68, CACNG5, PGR, KRTAP10-9, SLC7A9, DMAC2L, IGF2BP2, F3, PARN, HSF1, MPPE1, BRD1, PNMA6F, DNAJC10, CEACAM8, IGHV2-5, TPRN,
ALOXE3, CXXC1, CCDC78, MIS12, MGAT5, MREG, GDPD1, FAAP20, VPS13A, CLDN25, HM13, TNIP1, HTR3D, SLC26A11, PGLYRP3, MYH7, GLE1, CBR3, RWDD4, LUC7L2, SDCBP2, PARD6B, METTL25B, FOXO3, COPB1,
KIF26B, TMEM59, SHC1, HSPB1, FBXO46, KRTAP10-6, SPP2, ETV3, GTF2A1L, SRY, CPNE2, TRIM10, VPS16, WIZ, STT3A, SLC22A6, UROC1, EPS8L3, PCP2, MRPL46, AVPR1B, IGLV2-14, TMEM119, HRAS, CLCA1,
SLC9A8, EFHD2, ZBTB4, NMB, GNB1, SLC39A11, LRATD1, CTTNBP2, GOLM2, UNCX, IL22RA2, RPL28, CLCN5, HMGXB3, RTN3, ALKBH1, SREK1IP1, PCGF3, PI16, ENPP6, ACTL6A, EVA1A, PTPRH, ANKRD61, FSTL3,
UBL4A, FCGR3B, FTL, OR5T3, GABRR1, SPI1, ZNF480, DPEP2NB, QRSL1, JAM2, OR7E24, PLCXD1, GYG1, URB2, FAM120A2P, FRG2C, ABITRAM, ATP10A, GALNS, LCOR, PLCL1, KCNG1, TRAF2, PCSK9, SKOR2,
ZNF616, DENND10, TTN, PPP1R37, TPMT, PCDHB4, P2RX1, LGR4, RERG, FRMPD4, CYTH1, ARMCX5, FBLN7, SUCLA2, PNKP, IGLJ1, JOSD2, FUT5, C1orf94, WDR27, POLR2C, ZNF750, SPACA9, ZNF775, TMEM218,
KDR, CDH22, ZBTB24, HPD, SLC3A2, MAST3, DCTN1, KRTAP11-1, CD68, ELF3, ZNF527, XRCC1, MRPS27, PAK4, GPX2, ZNF669, DNTTIP2, MRAS, CBX6, CCDC160, SRMS, AARD, TMEM100, HIRIP3, GPRASP3,
MMP26, GRIFIN, PRPF40B, TAF1A, SPINDOC, CAMTA2, WDR70, MC1R, ABHD14A, BARX2, CNIH2, TBC1D8, AGL, ELK4, ZNF670-ZNF695, H2AC1, TRAPPC5, DPP6, ZNF528, LOC100505841, COL27A1, RPS17, SH3PXD2B, CLCN6, SERPINA12,
CTXN2, UMOD, CAD, UROD, KDM2B, GNAT2, CAMSAP1, PRRX1, ICAM5, H1-8, IL18RAP, VPS39, CCDC40, COL1A1, IL23R, SLC5A2, TGS1, NUDT6, SH2B1, MTMR1, TPD52, GRM5, TSC22D3, MCUR1, OR8D2,
TAC3, RPGRIP1, COQ2, POU4F2, C11orf24, JRK, SLC8B1, RBAK-RBAKDN, SUSD3, MT1HL1, PRDM5, TIMM9, ZNF568, MYBPH, QRICH2, GIMAP6, OCLN, APOA1, BARD1, IL7, RAB15, C17orf67, MIGA2, MTMR8, ZNF319,
NPDC1, TENM1, PLN, TAPT1, ZNF420, PYGO2, AIDA, OR4L1, ZFHX4, KLHL38, SLC25A26, LYL1, FZD1, HPCAL1, BMP8A, USP32, TCAF2C, SOX12, CEP95, CRYBB2, PLA2G4B, MEIOC, SLC33A2, KCTD5, UCK2,
KRT16, BIRC7, FSTL5, TSKU, TMEM68, DEFB131B, HTRA3, MZT1, IL36G, CD1B, PHOSPHO1, RALGDS, WFDC10A, AFAP1L2, TMEM244, PAK1, TFAP2E, ATOSA, CLIC4, GLI4, JTB, LYRM9, SYNGR2, PMM1, ID2,
SMCO4, PARVB, BRMS1, SIGLEC15, PSCA, GATD3, AGR3, CRISP2, TRIM36, P3H2, PCDHB10, ANKRD50, LTO1, SLC30A2, C17orf113, THAP4, PNMA6E, GSTT2B, TRIM60, MBOAT2, APP, TNFSF4, DDX4, ANXA8L1, BMPR1B,
ITGA11, SLIT1, TAPBPL, GRIP1, PSTPIP2, GFRA3, RAET1E, PERP, RAB12, SPINK14, COL6A1, AMN, P4HA1, DLGAP2, ORC1, TICRR, HDGF, DPT, PSMD5, VAV3, ACADS, SYT14, BLTP3A, CCDC188, TMEM233,
TRAV30, PDE11A, EPPK1, SCOC, EPB41L5, TMEM138, ARL5B, AOX1, ABCG1, CYP2B6, RALA, POU2AF2, LYRM4, RSBN1, CBX5, NRSN1, RLN1, KIF23, H1-3, FAM186B, NIBAN1, FADS2, ASCL2, MEIS2, KCNK2,
CABCOCO1, L1TD1, BGLAP, SPATA9, MGRN1, RPP25L, CIITA, CTSK, SPMAP1, DRICH1, FLYWCH1, MRPL53, SYN3, DES, ZBED4, TRAV24, SMDT1, ZNF627, AARS2, MORN1, NCBP2, ESPNL, HDAC9, NOP58, CMA1,
XKR3, GRM4, ZNF563, NAALADL1, PTPN22, PACSIN1, CLUL1, ADAMTSL1, C1QL4, MTMR14, CIB4, GABRD, TNFRSF18, UBAP2L, AADACL2, C3orf80, SAMD14, COX20, SELL, MKRN2, RBPJ, IL17RE, CST9, PPP1R15A, DDHD2,
ROCK2, BSPH1, UBE2QL1, TSPYL1, B3GAT1, PMAIP1, TM6SF2, PSMG3, SPSB1, NBEA, RBP1, IL13RA1, TBX5, MSTO1, RALGAPB, RGS10, ATP6V1G1, GABARAP, SLC23A3, ZNF808, PAQR8, MSI1, PSMD3, PCP4L1, HS6ST3,
ZBED1, SEMA5B, UBXN2B, USP10, BBS10, BTG3, VCX, POLR1A, FASTKD4, ANTXR1, CFAP20DC, ZNF358, MPZL3, CDO1, TRAK1, LIPG, C10orf62, TFAP2B, DISP3, TSNAX-DISC1, WDR46, GPIHBP1, ZC3H11B, LIFR, UTS2,
IER3, PDE12, SH2D2A, LCLAT1, NFE2L3, PSMD1, KCNH5, GDF6, C6orf15, SHQ1, OSBPL7, CD247, ALOX12, LETMD1, MAEL, TCP11L2, SNRPD3, MYO3B, ANGPT2, SPINK5, CD70, TCEAL2, OR10V1, ADA, HIVEP2,
ZNF722, IGLV3-27, BRIP1, MAGEL2, AGAP6, CCDC190, C1orf159, TARBP2, PYCARD, HTD2, MAP3K6, CCDC157, PACSIN3, SLC25A43, KRTAP10-7, NEU1, PPOX, ZNF780A, SACM1L, TRAJ24, CMPK2, TBK1, GPD1, SOX10, FAM180B,
GRIA2, RELN, IGLV2-33, GRK5, MRTFB, GLUD2, UGT1A9, ADH1B, FAM222A, ATP5MK, ZCCHC24, COL15A1, NOC4L, GDF5-AS1, YTHDC2, PLP2, CSF2, CREBZF, PGPEP1, APOBEC4, PDILT, TRIR, MCIDAS, NIPA2, PGRMC1,
ATG13, IQCM, CSTB, WDR24, DNAJB9, ARHGAP9, TIGD1, SOX6, PMCH, RABL2A, SIMC1, FRMPD1, FAM234B, IL17C, CCL16, BANK1, EFHC1, OR1L1, IL15RA, RRAGA, ZNF346, IRX3, MYOC, AKIRIN2, METTL1,
SPOCK1, GPR6, KCNA10, ZUP1, TAFA2, CSH1, C9orf40, CNR2, RAD21L1, C4orf46, ZEB1, MRPL38, LRRC24, FAM186A, TYRO3, LAMB3, PRF1, ZDHHC8, CTSH, PPP5D1P, SLURP1, MICU1, ANO5, CBX8, EBF3,
DKK2, OR4F5, G3BP2, TMEM9, KCNQ2, KRT2, STAT5B, APOM, UAP1, ZNF606, NYNRIN, SNX14, HAS1, ARPP19, PIGL, IGFL4, CRIP3, KLHL23, PIBF1, COX17, MYBPC1, EMC4, TXNDC12, EIF2S1, ARHGAP27,
ACTA1, VPS4A, TTC9B, GALNT12, DPPA2, CCDC38, AIG1, CYP4X1, SLC35D4, MESD, KRTCAP2, METTL22, LIPA, MYH8, SORBS2, CDHR5, GPR39, NME5, NCOA4, GTF2I, AMPD3, SPACDR, RNF10, RFNG, NEDD1,
PRSS55, REXO5, SP7, MGAT4C, CD28, RAD51B, ZNF321P, LRRC1, COLEC10, TRAV8-3, ZNF395, ASB5, SLC13A1, TRGV5, ARR3, TMEM106A, BCAR3, DNAJC9, BARX1, SPTBN2, DNASE1L2, RCN3, GLYATL2, CEP250, WASHC3,
CBLC, SPATS2, C3orf62, TM7SF2, ACCS, OR11H4, SCNM1, DCAF17, IP6K3, TALDO1, APOA4, SIRT5, TMEM221, C2CD2, MPHOSPH6, SLC35G2, ADCK1, ZNF135, ADARB1, DYRK1A, SRD5A1, LANCL1, CCDC82, SEMA5A, GNMT,
DDR1, ZFYVE16, ZNF446, PLK3, PDPN, VPS35, TAS2R38, CEP290, SLC10A1, ERH, LRP5, TRPM8, CNEP1R1, BCAM, USH1C, IGKJ1, ZBTB7B, COX15, USP54, ZNF202, SELP, VPS26A, PPP1R3B, GIPR, TOP3B,
NFATC1, CCL13, ADIPOQ, MAP3K20, ERBB2, IGFBP6, CCDC194, GDPD3, HAO1, SOX5, ZIC2, APOBEC3D, UBA3, EMP2, ANO4, FADS3, BAHD1, RC3H2, SERPINB10, DDT, CSNK1G3, GPR107, NIPAL4, GRAMD2B, IL18BP,
LONRF2, ARMH3, KCNV1, LSAMP, MTNR1A, DLX2, LPAR2, SNRPA, MTG1, RGP1, ST8SIA5, SYSRN, ZNF142, UBE2F-SCLY, LCORL, SDAD1, LMO2, MED28, CLASP2, DNAJB11, TRIB2, OR52B6, H2BC5, TLCD3A, FERMT1,
STAMBPL1, DNA2, ABLIM2, GINS4, RAPGEF3, OXSR1, TMPRSS3, PPIA, ARHGEF9, SLC39A9, DPEP3, PRRC2C, CPE, TTC31, SPANXN1, IGHV1OR15-9, TRIP10, B3GNT2, MED1, IHH, SAGE1, BRCA2, TMEM135, PCNA, WNK1,
ECHDC2, SUCLG1, PRRC2B, PARD3, C10orf53, SORCS1, MCOLN3, LRRC57, MRPL55, PI4KB, SRSF8, APOC4, EIF3B, ALKBH7, C21orf91, RBX1, LRRC30, OCSTAMP, SLC27A4, CTRB2, MXD3, CLEC19A, FAM182B, PSMA7, CCDC92,
HUS1, INPP5K, ZNF496, MAB21L1, RNF125, ATF6B, THOC1, FBXW4, FCAMR, OR10G4, NRIP2, PGK2, CCDC112, SEMA3G, HSDL1, ARPC1A, COG8, MS4A18, IFNA2, LGALSL, PCDHA4, POLR2L, SELENOO, FBXO22, MANSC4,
FGF13, SERP2, CUL4B, HOXA5, ATP6V0E1, OBSCN, LINC02881, TCF4, GPI, ZNF250, PLPPR3, OR10H4, MMD, RALB, TAS2R20, RIPK3, ARFGEF2, MEP1A, TICAM2, INHBC, ZNF124, EXOSC1, PSMG1, KHDRBS1, PGGT1B,
TACSTD2, TAB1, GNPTG, FOLR3, NOX5, PAX3, ALKBH5, PHEX, PGBD5, RAC1, ZNF683, RASSF3, SLITRK6, C1orf146, RAB11FIP5, BLTP1, DESI2, IGLV4-3, DUSP8, SCFD1, GPR119, SLAMF7, EXD2, CEP76, TBC1D10C,
CCDC163, ITGAE, HEPACAM2, CFAP99, CD44, LIN9, EVC, USP34, EVPLL, ZCCHC17, UBB, XKR6, ARHGEF10, SNX2, TNK1, SPATA31F1, S100PBP, CCNC, DXO, SYN1, FAM114A1, TSPAN7, C9, TNIP3, SETD6,
ADPRM, CDH5, VN1R1, VDAC3, SKA1, NAXE, HSD17B14, ZC3H13, PPIL3, DUSP6, SH3TC2, LY6E, TM2D3, GPR32, BPIFA1, PPP1R3D, SSPOP, ENDOG, SNAI1, GNG5, ADAM32, PZP, SDS, GRAMD2A, LMAN2L,
PNMA2, PPM1F, OR2V1, CASQ1, CETN2, BRD2, LY6G6F, IAH1, TMPPE, ZNF747, TMEM74B, CFAP298-TCP10L, ATP6V0A2, FBXL16, SASH1, PRKAR1B, TOR1A, CDK12, LGI4, SLITRK4, CFAP54, KLF17, ZKSCAN5, TMEM26, ERV3-1,
DLD, ACACB, SPATA31F3, CCDC180, RARS2, BCAS2, TBC1D22A, BTBD8, MYO18A, ZFY, USP24, RNF146, POLI, GLT1D1, ARNT, LCK, TOE1, ASXL2, NUPR1, DNAJC27, SCG2, JADE3, RFC5, PAFAH1B1, HEY1,
PAGE3, KRTAP19-4, ASIP, SHC4, BRD8, TRAPPC4, CIMIP2B, FKBP1A, TIMM17B, KIF3A, METTL8, LSM14A, VWA5B2, TMEM176B, TMEM45A, RAB5IF, SAV1, ALDH18A1, MINDY4, KLHL12, PSG1, EEF1AKMT4, PROP1, OSGEP, MTARC2,
MFAP3L, BPIFA2, DENND5A, MAP7, TPST1, TTL, STATH, RNF44, HOXA9, NSD1, VWA1, RIMKLA, BIRC5, HABP2, CUL2, RTN4R, OR2A5, CRIP2, ST3GAL2, TMEM167A, ISLR, CST8, HSP90AB1, ZNF227, ABHD16B,
TPD52L3, SPOUT1, UBE2Q2, SPNS2, ATXN7L3, LRRC38, LRFN1, FPGT, NMUR2, SPRING, CANX, IFI44L, LILRB3, TINF2, MPO, DCAF1, KDM5A, ZCWPW2, CPNE8, ELOA2, ZNF275, TMEM236, LPCAT1, OSCP1, NPIPB13,
IL11RA, GEMIN7, PAF1, GRAMD1C, GRM3, WDR33, AK4, NTMT1, ACTRT1, METTL18, PEAK3, RPSA, MOB1A, DDX3X, CCDC39, ARHGAP33, CMTM3, SAT2, PFKL, COPB2, MAP3K14, IGKV3-7, CHST12, SLC44A4, ZFP36L2,
IGHJ3, KRT222, RNFT2, KRT5, EFS, RNF150, SNAI3, IFNW1, ACTN3, FGF12, MAGEH1, PCDHA6, CNST, DNAH2, CARNMT1, CCDC170, CRYGC, CLPSL2, KIFC3, TMEM239, DBT, NPPA, PDGFC, MIER2, NXPH2,
FAABTP, RPS24, EPHA3, CRYM, FURIN, VAPB, PRM3, ZDHHC22, GREB1, CPS1, TRIP13, C1orf141, C8orf58, RPL9, ADAMTS18, SLC1A2, SET, NAGK, PRRC2A, WIPI1, TRAJ9, HS3ST3A1, DYNC2LI1, CD63, SLC25A17,
JPH1, PGS1, PALM3, CKAP5, HCAR3, EGFR, NAT9, PBX1, THAP9, GDAP1L1, IGLV4-69, IFNA17, TNFRSF21, CNTNAP3, TTBK1, SLC35D3, ADAMTS10, KRT7, VPS72, ATP11B, C4orf50, DAXX, PRKG2, NARS2, ANKRD34A,
MAOA, LRRK1, BTRC, KANSL2, SLC8A3, NLN, IL31, MVD, SOWAHD, KIF3B, KRT81, MSX1, TRBV29-1, RAB29, BCL2L12, BPGM, KHDC4, SYNC, MROH8, ARHGAP20, METTL25, LTN1, RNLS, COXFA4L3, TMEM183A,
SSTR3, NDUFAB1, C1orf56, BCL2L1, FOXA3, ZBTB7C, UBR3, CCT5, PHETA1, IFRD2, CENPS, MAJIN, CARD9, CD33, USP45, HADHB, TRAV22, GNGT2, TGFBI, SEC14L3, ADAM7, BLOC1S5, CCDC9, UBXN6, SMG8,
IL6ST, KLC3, TSEN34, APOL6, BFSP1, C18orf32, MINAR1, PUS1, DDX52, CREBBP, MANEAL, PLAA, DHDDS, PAG1, ZNF732, SMYD3, DDX51, EMC7, SLC9C2, CAB39, OXTR, TMED6, ACSF2, CLVS1, FCF1,
TBX21, ATG4C, TP53INP1, CR2, APTX, LCMT2, BAG2, EPC2, TMEM154, NCCRP1, ABCA1, BATF, VWA2, ATG101, TAF1L, PTGS2, CHN2, LINGO3, SLC7A8, CDS1, SLC9D1, ZFAND4, SPTLC1, MPPED1, MPV17,
LRFN3, HAX1, PHF7, MTRNR2L7, PSAP, MFSD11, FBXW12, PANX2, TUFT1, KRTAP4-1, SNAP25, FLI1, ITSN2, MRPL4, SETD9, TACO1, NUDT4B, SH2D1A, GSKIP, KBTBD2, CNTNAP3B, DERL2, OR6K3, HSPB2, CUEDC1,
TENT2, NPL, STXBP5, ZNF284, HHATL, ACTL9, CXADR, ZC3H6, FKBP5, KIAA1191, TCAF1, FANCD2OS, B4GALNT1, ETV7, COL26A1, DCUN1D3, FA2H, CYB561A3, NEBL, NPS, TAS2R41, EIF4G2, GBP6, PLEKHG6, GOLGA7B,
ABCF2, DYNAP, DCST1, GPR176, CCDC158, ORAI1, CGNL1, CCR10, NIPSNAP3A, TRIM24, C18orf54, PPP2R2A, LYRM2, PRSS27, HAUS3, FKSG54, INSIG2, CPNE6, ANKRD23, TRIM32, C14orf39, BCKDK, CGRRF1, ARHGEF33, PRAMEF1,
ZC4H2, HDAC2, TRIML1, PPP2R5E, TMEFF2, COL5A3, BAP18, USP16, EXOSC9, CTSO, MOGAT3, CORT, PCP4, SIK2, LCE3C, ADM2, CSNK1G2, RFXAP, SLAMF8, RGS7, SMOC1, TAS2R19, PPP2R5D, ALKAL2, KRT72,
PARP8, P2RY12, CISD1, FIGN, C16orf89, B9D2, SMCO2, URGCP, TRAJ3, PGAP6, TK2, NGLY1, ZNF136, CCR4, RUFY4, PHLDB2, ZGPAT, SMAP2, HSP90AA1, RBM8A, UMODL1, SLC35E2B, RMP64, SYNDIG1, PLK5,
LMO1, SIRPA, PIGC, IL18R1, SCAMP4, CDK5RAP3, BRD4, CCR6, ACTRT3, TGDS, H2BC14, REXO1, RAD9A, RAPGEF2, TRAJ22, SRPK3, ZNF845, DIRC1, CDR1, HSDL2, TRMO, ADI1, PFKP, TRIM15, ZNF34,
CMTM1, SPDYE5, CHST8, SYNPO2, MICOS13, AP2M1, FOXM1, RTP3, LOXHD1, TRIM28, SOHLH1, KRTAP3-3, RAF1, PCDHGA9, STXBP2, IL13RA2, TRBJ2-1, PRRC1, TMEM260, AP1G2, ZNF260, PAQR6, PPIC, ABI3BP, NR4A2,
TEX53, OR6B2, RILPL1, TRMT6, NXNL1, ZNF565, ANKEF1, ATP5F1A, SULT2B1, LDLRAD4, ZNF564, SPEN, PDZRN3, TMEM131, TGM2, PRR35, TMEM82, RUNX1T1, GLRX5, KRT75, ADORA2B, AQP11, PTPN12, MR1, VWC2L,
DTL, TACR3, CCER2, CXCL16, PHLDA3, UFL1, E2F5, LGALS14, OGG1, U2SURP, RAB11FIP1, HIVEP3, RPS4X, MADCAM1, CCNE2, RIT2, RECQL5, AVEN, C14orf132, HRH2, PIPOX, PLCH1, GSDMB, NKX6-1, ACP4,
RYR3, KCNA7, NIF3L1, HSD3B7, TRAF3IP3, DAG1, GTF2H4, AMZ1, CNTN2, HIRA, IGKV3-15, TMPRSS7, SLC9B1, TLDC2, SNX21, TRNT1, PTPRT, LRRCC1, CLDN14, NRXN3, ERN1, NDRG2, KRTAP27-1, SLC25A53, SORT1,
RFX4, DPPA4, UGT1A5, NKX2-2, ARHGAP4, ENTPD7, ZNF257, ZNF462, ANKRD65, PIH1D1, KLF12, DYNC1LI2, ZNF98, ARHGEF1, TRIM13, LASP1NB, ZNF232, FANCE, KLF1, MSL3, STRIP1, OGFOD2, FOXS1, NOBOX, KRTAP4-2,
PDZD2, ZNF487, RTL5, HADH, GPR42, RFPL3S, HDLBP, CXCL11, KLHDC10, SLC27A3, CA1, MSL2, SLC35E3, LTC4S, ABCA4, TMEM106B, MT-CO1, LOC441493, FCER2, PDE5A, FSHR, ATP9B, ALG1L1P, C17orf75, PNMA8C,
IFNA1, CISD3, ENO1, UPK1B, CACNG7, HYCC1, COX7B2, OR1M1, SPESP1, MAPKAPK2, ZBTB14, RTL8C, SLC25A4, SLC25A41, HARS1, NCAPH, MARCHF4, CRYBG2, EDNRB, KIN, ZNF174, RBM5, KLHL1, INTS1, GLIS2,
GLOD4, FAM237A, FAR2, HMGB4, CLEC20A, ID1, CUL4A, NR4A1, KATNB1, INAFM1, MEOX2, UBE2V1, ELAC1, STK10, CYP27C1, RTN4RL2, IGLC1, GP9, MRPL1, RPS27A, MTPN, ZNF782, MT1B, GLRA2, DMBX1,
BMI1, TNC, MRPL3, SULF2, TNNI2, MUC3A, PAXX, PCDHGB2, NDUFC1, ASCC3, OS9, ANKFY1, OR4N5, CCDC51, WASHC4, SRRM5, CSE1L, PLXND1, DYDC2, TFF2, FN1, PHF20L1, IL1A, TCF20, FCHSD2,
TRAV36DV7, UBA1, RCAN1, BRAF, CAMTA1, CEP68, CMC1, SSH2, GMCL1, TRBV5-1, KIF27, TIMP4, EPHX2, REEP1, ZWILCH, KRTAP12-1, KCNJ10, SMCR8, RNPC3, SH3GLB2, ZNF208, SYCP3, RAB19, CORO7-PAM16, RRP9,
HSD3B1, EPO, PITPNM3, BROX, SLC2A6, CCL17, DTX3L, GNAS, PRSS53, ABHD4, HPCAL4, SEC23B, TM4SF5, C22orf15, BLMH, TM2D1, SOFU1, MACF1, PPDPFL, KRT28, NUDT5, CYP3A4, WNT16, RAB27B, TDRD7,
REC114, PRELID3A, BTN2A1, PPEF1, TEKTIP1, MRGPRX2, PSRC1, GPSM3, SHB, HTR1E, VPS11, USP51, CFAP97D2, DEFA5, TMEM243, PTPRO, LRRC71, TRGV1, LYZ, ZNF454, DDIT4L, CD2BP2, RAB7A, FRMD7, FOXJ3,
DNASE1, SLC6A2, SNAI2, FNIP1, FICD, GABARAPL2, DCC, KIAA1755, VASN, SELENOM, ZNF560, HOXC5, ZNF317, ASPA, NOL6, SF3A2, ZNF425, ZNF569, ZNF566, CDH23, RFLNB, TRIP6, SEC14L6, NXT2, CEMIP,
RPE65, ENTPD8, IL3, TRAJ11, GPX7, GLMP, TUFM, SORCS2, PDCD7, ACAT2, BBS1, EPHX4, ARRDC3, CNOT1, ERLN, LOX, FLT3, COIL, RFTN1, RNF113A, CEP85, ISX, OR5T2, LRRC55, TNFSF11,
RAET1G, TRBV7-2, TIMD4, NRSN2, IGHV3-49, EFHC2, LYPLAL1, TMEM38A, ASIC5, VCPIP1, ASPDH, MTMR2, SERTAD2, TRAJ49, SPAG4, RIOK1, SDHB, CPNE4, ZNF529, CLEC10A, ANKMY1, INSR, CHCT1, HR, OR1F1,
PDCD5, CCDC191, FAM229A, KLHL27, CTSA, VPS53, MFGE8, TMEM63B, GK2, PSMA4, SUPT3H, STUM, OR1N1, MTCH2, GNG3, SNX10, ESRP2, CCL1, OVCH1, CD36, CIRSR, RNF215, UBQLN1, STRN3, C1orf232,
VPS25, ZP2, P2RY2, TSPAN6, EIF2A, RPA2, NR0B1, HTR1D, PEX39, CDCA7L, AZGP1, TCL1B, TRIM41, LARP6, EIF5A2, HHIP, LENG8, SYTL3, CHST1, SKP2, GZMB, NHERF2, GAN, SEC61A2, SCN4A,
CIAO2B, COX6B1, PLEKHH3, UBL4B, NBPF15, TUBB2B, TLR4, ARHGAP30, TDRD1, CYB5D2, FNTA, RLIG1, PHTF1, EPYC, SYCP2L, ERICH6B, EVI5L, NPAS2, E2F3, TRIQK, NTN4, TIGD4, IQCJ-SCHIP1, SLC22A9, HMMR,
SERP1, DNAAF4, NMNAT3, C2orf68, BAZ2A, UNC13A, GLYR1, MACROD1, HPN, ZNF99, TP53BP1, RNASEK-C17orf49, VSIG8, ODF2, HACL2, POLR3D, TUBB8, FUZ, MTMR10, POLR3A, HLCS, USP37, SH2B3, TRDMT1, NPTN,
EFNA3, C10orf120, ACSM4, VPS18, MAG, OR5K4, FMO5, FYTTD1, PIWIL1, FBXO27, NDUFS4, RTTN, PLEKHO1, STMN3, EMC1, HAVCR1, FERD3L, SUSD2, BPIFB4, CSPP1, FKSG62, ACOT12, IFT80, HMGN4, NAA25,
TMEM40, RBFOX2, LGR6, DTX2, ARAP2, PSMB2, CYB561D2, MRPL17, ABCF3, CCT4, ZP4, REST, MTNAP1, PCMTD2, TIMMDC1, KANK1, OBSCN-AS1, NDUFAF7, ACTL10, PRSS33, DUXA, ZNF497, PRKN, PDE4A, PRMT2,
PLK2, VMAC, ELMO1, XPC, GCG, NPIPA9, NDRG1, ARL4C, REV1, GAB2, GNB1L, PCDH12, CCDC175, CCDC80, TENT4A, SKA3, ZNF784, ATP1A3, ZXDB, DPY19L1, EEIG2, PAGE2B, LEFTY2, TNNI3K, ZFYVE26,
EPHX1, STK32C, TBC1D15, RXFP4, OR52E5, LIN28A, COL6A6, ASB8, USP26, PRAMEF17, RASGEF1C, ITGAD, NQO2, LDAF1, DOK1, DNAI4, ARPC1B, DGCR6, ZPLD1, COMMD7, SGK3, ARHGAP10, PSKH2, NFAM1, YPEL5,
TNFRSF1B, CDCA7, DDRGK1, ZHX2, RPS21, EPOP, RPP40, PDCD6, REV3L, ARAP1, NECAP2, LRRN1, LRGUK, SBF2, CELF4, PRB4, CAV1, MLH1, KCNIP2, CPNE1, FAM50A, NADK2, PCDHA7, LPAR3, NPY,
TMBIM1, OR5B17, POC1B, LAMB4, SEPTIN11, CACNB3, C8orf82, SPATA31H1, CORO2A, BMAL1, NDUFA10, ANK3, IGLJ4, RNF212, H2BC11, CCDC154, ZNF534, HSD11B2, FIMP1, PKDCC, TUBAL3, KLRD1, TRAV10, SMARCA5, TBCA,
FBN1, OSBPL9, TRMU, GPR152, FOXJ2, MYCBP2, MRPL36, ITGB4, TMEM130, FNDC3B, DHH, MTARC1, TXNDC8, MYL12A, RD3, SLC15A5, LRRC28, SLC12A9, PXDC1, TRIM47, EGR4, ZNF189, TBC1D1, TRMT11, PCDHGB7,
CIMIP2A, YAP1, ARHGAP22, ALG12, RPL3, PCLO, FGFRL1, SMC5, EIF3A, HPS1, COMMD1, UGGT2, TMCO5A, TXLNG, CRYL1, DYNLT4, HAGHL, POLE4, PRR13, TRAF6, MYBL2, SNTN, CYP4A11, ST14, TRBJ2-3,
ADCK2, PRR5-ARHGAP8, PRH1, ZNF730, IQGAP2, CEACAM4, DDX43, SLC35C1, ZNF749, PPWD1, SYNRG, EPOR, BRS3, GIPC3, CSNK2A2, KRTAP5-10, FGF6, TTC13, HNRNPUL2, NOTCH3, TEX9, RPS10-NUDT3, TBC1D26, GDPGP1, UBE2G1,
CYP2W1, VMA12, FAM47E, NRARP, KBTBD8, RXFP3, MAP2K7, ALLC, NDUFA3, UACA, RPRD1A, TMED8, MAL2, GLIPR1, VSTM4, FREM3, EEF1B2, TTLL11, NHLRC4, MTFP1, SLC35A2, CAPN2, TCEAL1, OR6A2, OR4P4,
MAK16, FNDC3A, KLF2, DUSP23, TES, KIF21B, MTERF3, DNAAF8, TBC1D22B, CD99, RNF26, ZNF177, TTC38, SYS1, DDX59, ATP6V0C, FRG1, SLC39A8, SYNJ2BP, VEGFC, SVIL, USPL1, FAM181A, DACT1, KALRN,
CLIP2, OR4S1, VPS51, RGS5, DKKL1, H3-4, ZNF705G, FPR1, COX19, SHISA3, TK1, AP5S1, IFIT1B, ADAM9, B3GALNT1, MAPKAP1, ZNF707, RPN1, AMPD2, RPL26L1, PHC1, OR2M4, GPAT4, CDC42BPA, LDOC1,
ZNF514, NUDT7, ATG4A, NHLRC1, DDX1, LPAR6, PABIR1, LACTBL1, CPB2, ROM1, RAB1B, C8orf88, DHRS9, RPRM, PRMT6, OPTN, SMPD3, TRAJ23, CNGA3, ANKRD29, SOSTDC1, ZNF653, RACGAP1, IGKV4-1, RBP3,
GABBR2, C9orf72, SLC10A2, NEU4, HOMER1, TCF7, SLCO1B3, CRLF3, NKD2, PRPS1L1, C4orf36, SLC4A1, PNPLA1, ALG2, MYMX, AFP, MAP3K2, NOL8, TRMT13, TMEM196, IL17RA, RBPMS, IGBP1, VTCN1, ABCA3,
BORCS5, ZNF765, DKC1, IGHV1-2, MYL11, PPP3R1, TRIM73, MS4A5, NFX1, CHRNB1, CFAP58, SMIM1, CNPY2, PPARGC1A, HNRNPL, SLC24A4, NXPE4, TMSB4X, CATIP, CHRND, DCN, C19orf33, ABHD2, ZNF788P, LRRC32,
METTL13, MTCL3, CA11, KATNBL1, APLN, TRAJ61, TAS2R14, C19orf53, AK6, SYBU, COX4I1, NFKBIZ, LRATD2, ZNF580, GHRL, BAALC, FABP6, SLC39A4, INSC, EIF2B5, METTL27, NKX1-2, AMMECR1L, PBXIP1, ST18,
SDK2, MAP4K3, QSOX2, PDE3A, WFIKKN1, FANCF, ZNF550, CUEDC2, BPIFB2, VWF, LAMA4, SH2D3A, C9orf153, KRTAP5-6, XKR5, ARPC4, PIK3R3, CASP6, FRMPD3, RAB18, USP17L18, CLCC1, PIM2, CYBRD1, TEX35,
PEX19, SUSD1, ACTN1, H2AJ, SLC6A1, TANK, ASB3, OGA, AMOTL1, CEP128, FOXR2, NPR3, SRCIN1, CASR, GYPB, GID4, UBE2E2, CRACR2B, PRDX1, CYBC1, ACER2, CD2, NXF1, UBE2Q2P16, MYZAP,
KRTAP4-6, INSL3, ZDHHC6, HOXD10, SLC1A3, ASH2L, LY9, DCST2, SPRYD7, SERPINC1, AP4M1, KBTBD3, SLC45A4, CDK7, THAP10, SH3BP4, MAP3K5, CDH3, ZDHHC5, REXO4, POLR2K, RBMX, COPS8, WHRN, UBN2,
ZIM2, ATF7, AGBL1, IARS2, SMIM17, OR4F6, TMEM61, ACE2, KCNMA1, PTP4A1, EEF1AKMT4-ECE2, ZIC4, CORO7, RTN4RL1, GPR35, SLC52A1, FFAR4, TRBV4-2, CACNA1I, CHCHD2, TYW1B, ITGB1BP1, TRGJP2, C7orf33, C4BPA,
C3AR1, SLK, DNAJC25, PYDC2, SERPINB9, ORC3, SAE1, NDUFA5, NTS, DAZAP1, PARL, TRPV4, ZG16B, TBXT, INTS12, MAB21L3, DOCK2, PBLD, NUP62, MAEA, CHRDL2, NALCN, MYH7B, ANKRD55, MAPT,
CARF, SFPQ, HMGN3, PHOX2A, CETN3, RNF185, ACTR1B, SLITRK2, SLC39A7, NANOS3, SLC4A4, PCNX4, RTL10, TMEM256-PLSCR3, ZMAT2, DAOA, PSG11, OR2G3, ECM2, ZNF431, KIF13A, PLXDC2, ORM2, IFT52, ARPIN-AP3S2,
LRTM1, PURB, RFXANK, PTPRU, ZNF41, SCN1A, PARK7, TTC34, MAPK11, COL11A2, TOMM6, AKAP3, SEC14L5, IPO11, PKP2, LINC02961, ADGRA2, PIANP, PLCB3, KLRC3, P2RY13, KIAA1217, SERTM1, PLCG2, NOS1,
DGKD, ENGASE, SPIN2B, DEFB1, PDS5B, SLC18A1, GDI2, VSTM2A, RHBDL1, LILRA6, FNDC9, CCNT2, PDLIM1, FOXR1, NOB1, WFDC11, MC4R, UCHL5, BLOC1S5-TXNDC5, SMAD5, GPR88, CHFR, MAL, EEF1A1, PRKD3,
CAPZA3, YAE1, PRKG1, SCRG1, SURF1, CKMT2, WDR53, MCM3AP, KPNA4, CPA3, KLK15, ZSCAN18, ABCC3, RASGRP4, PRKAB2, SPOCD1, RAB3GAP2, KRTAP2-1, EFNA2, OR9A4, PPAN, LIME1, PPT2, CRIPTO, ADAMTS6,
PAX6, IGLV3-25, ANKRD53, ZDHHC24, FHL5, SYNCRIP, DRC1, KLRF2, NFE2L2, SLIRP-OT1, TRAV16, SEMA3D, MRPL57, TTC21A, AFF1, NRN1, WDR72, CHL1, OR9Q1, ACP3, STK4, PDCL, SLC38A8, MCFD2, CA5A,
KIR3DX1, APOO, TMEM168, ZNF658, FAM216B, BEX1, TSHZ3, PKN3, IRX1, NUS1, DHRS7C, FRMPD2, NASP, PCDHGB5, SMARCE1, PTPN2, EVX1, GPR62, GJC3, PRRG3, CLPB, CTNS, ZNF71, B4GALT5, CTF1,
CCL3L1, SLC6A13, RENBP, ZNF649, ASCL1, ITGB3, NINJ2, KCNB2, STIM1, NEU2, TSSK4, CRHR2, MED9, ARV1, CPNE7, RTL9, MS4A13, MIGA1, OSTC, DCAF12L1, CCDC150, KIF12, UCN3, EPRS1, NECTIN3,
PPP1R14D, THPO, PID1, KIF18B, WDR5B, KBTBD11, SCAP, PDE8B, NXPH4, KDM4A, CRAMP1, NFKBIE, KRTAP12-3, SUGCT, MAN2C1, PXT1, SERAC1, ZNF583, SPATA32, GLMN, RNF24, SLC44A5, CHST15, NUB1, UBE2M,
ASAP1, IGHV3-48, MBP, RETREG3, SPATA25, TSC22D2, PIGN, SYTL1, SERINC4, NSMCE4A, PLAT, CHEK1, FAM153B, TET2, TDG, CYB561, GORAB, MCF2, NDUFAF8, MYO9B, PRRT2, LRRC8D, VWDE, UQCC2, TBC1D32,
RIF1, MYOCD, NFATC4, KLHL40, ANKRD40, C7orf57, DLX4, RPS19BP1, METTL23, ABI2, PALD1, NGB, ZNF592, TCAP, FGD3, CLCA2, VANGL1, PNCK, RRP1B, HINFP, TMEM64, HYCC2, WASHC2A, AMTN, RPP25,
ZNF45, DEFB110, RNF168, BTK, LMAN1, PIMREG, SFXN5, FGF14, PTDSS1, ECI1, SLC19A1, MT-ND6, EIF4EBP1, FKBP14, BEX3, ACTR2, DLX1, CDK4, ZNF277, LMNB1, SETDB2, EHMT2, PPP3CA, RHNO1, AGO1,
MSANTD1, CENPO, TNS4, TIPE1, SF1, PRAC1, ZNF441, SH3D19, KIAA1671, OSCAR, APOC1, C3orf18, RRAGD, SSTR1, SLC5A9, SAR1A, NTRK2, ACTR10, CDC5L, PDK3, IGHV3-13, ZNF705A, FAR1, MRGPRX1, CAPRIN1,
ZSWIM5, PHGDH, SPDYE4, UGT1A1, HRC, KLHL29, LAMTOR5, CDKL4, USP36, SURF2, GLIPR1L1, TLCD3B, NOMO1, EIF4A3, DCAF8, GNRHR, LOC102724560, TAOK1, DNLZ, NMNAT1, CLEC6A, TAF3, COL7A1, MARK2, RPS5,
PLPP4, PPP2R3B, TTC27, RASGRP3, RPL29, SEZ6L2, MIER3, METTL17, CYP27A1
